# INTELLECTUAL DEVELOPMENTAL DISORDER, X-LINKED, SYNDROMIC, HACKMANN-DI DONATO TYPE

Organism: Rattus norvegicus
Source: Rat Genome Database disease ontology annotations
Evidence codes: ISO sequence orthology

An X-linked recessive phenotype characterized by global developmental delay with hypotonia, delayed speech, and mildly delayed walking associated with somatic marfanoid features, including tall stature, long fingers, and mildly dysmorphic facies.

Genes annotated directly (1):
- Nkap (NFKB activating protein): ISO from OMIM; ISO from ClinVar PMID:25741868

Identifier: DOID:9007858
Synonyms: Hackmann-Di Donato-type X-linked syndromic intellectual developmental disorder; MENTAL RETARDATION, X-LINKED, WITH MARFANOID HABITUS, 2; MRXSHD
Parent terms: is a syndromic X-linked intellectual disability; is a Marfan syndrome
